Organism: Homo sapiens
Source: TransmiR v3, literature

Activated microRNAs (2):
- hsa-mir-9-1: FaDu, Luciferase reporter assay; PMID 34062049
- hsa-mir-96: PMID 27746161

Repressed microRNAs (3):
- hsa-mir-1: feedback loop; PMID 26071255
- hsa-mir-193a: A549;HEK-293T, ChIP, Luciferase reporter assay; PMID 31205511
- hsa-mir-1-1: feedback loop; PMID 26071255

Regulated microRNAs, direction not stated (1):
- hsa-mir-21: feedback loop; PMID 20093556

Transcription factor: EGFR (epidermal growth factor receptor)
